# mRNA 5'-UTR binding

Organism: Escherichia coli K-12
Source: Gene Ontology annotations
Aspect: molecular function
Evidence codes: IDA direct assay; IEA electronic annotation

Binding to an mRNA molecule at its 5' untranslated region.

Genes annotated directly (8):
- rpsR (30S ribosomal subunit protein S18): enables, IDA PMID:23980204
- thrS (threonine--tRNA ligase): enables, IDA PMID:1701663
- ibpA (small heat shock protein IbpA): enables, IDA PMID:32959419
- rpsD (30S ribosomal subunit protein S4): enables, IDA PMID:2443719
- rpsF (30S ribosomal subunit protein S6): enables, IDA PMID:23980204
- rplM (50S ribosomal subunit protein L13): enables, IDA PMID:29551268
- rplD (50S ribosomal subunit protein L4): enables, IDA PMID:12738792; IDA PMID:32123036
- csrA (carbon storage regulator): enables, IEA

Identifier: GO:0048027
Synonyms: mRNA 5' UTR binding
Parent terms: is a mRNA binding
